Organism: Homo sapiens
Source: ChEA3 tissue library, fibroblast
Content: genes co-expressed with the factor in samples of this tissue

Co-expressed genes (300):
ZNF738, RPEP3, ZNF714, ZNF681, ZNF43, MTCYBP32, SACK1F, ZNF850, ZNF121, ATCAY, PCDH11X, JMJD1C, SHPRH, WNK3, ARHGAP8, XRCC2, NANOG, UBN2, GCC2, MYO5C, ZNF730, ZNF519, HELB, OR1F1, PLEKHH1,
ZNF675, ZNF525, BRWD1, ARHGAP15, RP11-256K9.1, CFAP69, ZNF253, PDZD2, PIEZO1P1, AP004289.2, AC011225.1, RP5-849L7.1, TBC1D31, RP11-369K17.2, RP11-313J2.1, MTX3, ZNF431, ABRAXAS1, ZNF292, RP11-255H23.2, POU2F1, TET1, ZNF254, RABGAP1L, ADGRG2,
OCLN, B3GAT1, ZNF141, INTU, CCDC144A, PCDHA10, ACSM2A, ERVW-1, FBXO15, MSH2, GNG4, ZFP14, PDCL3P6, ZNF562, RP11-478C1.8, LIPI, RNF125, ZNF286A, GCNT2, PTBP2, SEH1L, PKIB, SLFN12L, LRIG2, STK33,
MYLK3, ZNF813, RAB11FIP4, BPTF, FHDC1, CYP46A1, ZNF345, ZNF107, ZNF551, ZNF724, MED28, A2ML1, VASH2, ODF2L, TRIM24, ZNF486, MYSM1, MSH6, USP44, SMG1P1, ATF7IP, GABRB3, PCDHA4, ZBED5, ADGRV1,
ZNF587, ATRX, ZNF788P, CHD7, PANK1, IKZF3, GPBP1, TMEM170A, ZNF594, N4BP2L2, ZNF471, ZNF8, CALN1, ZNF93, CTCFL, OPHN1, TRAPPC3L, DNAH11, FAM169A, DCP2, RP11-390G14.1, TCERG1, PGM5P2, KNOP1, MDM4,
MPV17L, ZNF529, TPH2, ANKLE1, TIGD1, UBR2, ZNF195, RP11-728K20.1, ZNF462, L1TD1, FZD3, ALOX12P2, NOPCHAP1, RBM12B, RP11-307A17.2, SET, GULP1, ZNF793, RP11-536C10.3, ZNF814, DDX18, NUP155, BICDL1, NOL9, LCK,
ZNF665, NR6A1, NDUFAF5, ABI2, FAM221A, RP11-153M7.3, EPB41L4A, TTYH1, AC005752.10, CORO2A, LIN28B, ACVR2B, POLR3G, RNMT, WDR12, SYNE4, ZNF207, ZSCAN2, ZFP42, UGT8, NAIP, ZNF398, RBM47, ATP10B, HELLS,
ADCY2, ZNF639, ESRP1, AL672296.1, ZNF695, MGA, SYNE2, MCF2L2, STRBP, MSH3, C2orf81, CCNB1IP1, ZNF566, RAB3IP, CECR2, POMK, RC3H1, SLC24A2, GTF2H2, ZBTB25, NOS1, IGF2BP1, UBA6, GPATCH2L, ZNF28,
ANKRD10, C5AR1, SP4, TERF1, CHST6, ST6GALNAC3, VWDE, CCDC141, FAM47E, HELZ, PREX2, YWHAZP3, LAMTOR3P2, ELAVL2, TOR1AIP2, RPL30P13, AASS, C4BPB, TSSC2, CCDC169, ZNF678, CXADR, GRK3, ACAP1, CEACAM22P,
ALMS1, CCDC150, STX8P1, FAM117B, PPIAP2, IYD, CTD-2554C21.2, RNFT2, ORC2, PPM1B, KCNB1, RO60, ZNF626, CFAP97D1, EYS, MAPKAPK5, SEC14L4, PRKX, SCAI, ZNF480, TRIM71, CTD-2561J22.2, NKTR, ZNF169, B3GALT1,
DGKK, ZNF677, PTCHD1, SKIL, TESMIN, ZNG1A, KLHL23, RP11-484L7.2, PCDHB13, TEX15, TMEM67, PTPN2, SERPINA10, JARID2, TUT4, CBX5, SETD2, GOLGA2P5, SLC14A2, DCAF16, CCDC88B, ADD2, XKR5, ZNF208, ZKSCAN3,
ZNF732, CCDC125, FSIP2, H1-3, MDS2, RBBP4, ZBTB37, ZNF826P, DGKB, RIMS2, TLCD3B, AL023806.1, RPS6KA5, PGBD5, ZNF451, RRN3P1, OR7A19P, RP11-15H20.8, ZNF595, ZNF506, PDE6A, DNAAF1, FCRL5, YWHAQP5, GRTP1

Transcription factor: ZNF708 (zinc finger protein 708)
